microRNA set: M6PR
Species: Homo sapiens
Database: miEAA, miRTarBase mature

microRNAs (53):
- hsa-miR-106a-5p
- hsa-miR-106b-5p
- hsa-miR-1273c
- hsa-miR-149-5p
- hsa-miR-17-5p
- hsa-miR-200b-3p
- hsa-miR-200c-3p
- hsa-miR-204-5p
- hsa-miR-20a-5p
- hsa-miR-20b-5p
- hsa-miR-211-5p
- hsa-miR-214-5p
- hsa-miR-3159
- hsa-miR-3683
- hsa-miR-4257
- hsa-miR-429
- hsa-miR-4426
- hsa-miR-4434
- hsa-miR-4516
- hsa-miR-4531
- hsa-miR-4647
- hsa-miR-4662b
- hsa-miR-4711-5p
- hsa-miR-4724-5p
- hsa-miR-484
- hsa-miR-519d-3p
- hsa-miR-526b-3p
- hsa-miR-548ac
- hsa-miR-548ae-3p
- hsa-miR-548ah-3p
- hsa-miR-548aj-3p
- hsa-miR-548am-3p
- hsa-miR-548aq-3p
- hsa-miR-548bb-3p
- hsa-miR-548d-3p
- hsa-miR-548h-3p
- hsa-miR-548j-3p
- hsa-miR-548x-3p
- hsa-miR-548z
- hsa-miR-5584-5p
- hsa-miR-5680
- hsa-miR-5703
- hsa-miR-6079
- hsa-miR-6514-3p
- hsa-miR-671-5p
- hsa-miR-6750-5p
- hsa-miR-6811-3p
- hsa-miR-6822-5p
- hsa-miR-6828-5p
- hsa-miR-6847-5p
- hsa-miR-7114-5p
- hsa-miR-7847-3p
- hsa-miR-93-5p
